EXOCRINE GLAND
Homo sapiens, Enrichr library TISSUES Experimental 2025

Set type: genes or proteins expressed in a tissue or cell type
Resource: https://tissues.jensenlab.org/Search

Genes (1395):
H1-3, RPL35A, GRIA1, HLA-DMB, HOXA9, KLHL21, CHERP, FARP1, MFF, PARP3, PKNOX2, GPR160, RPL36AL, CCDC15, SELENON, TMEM63A, MRPL16, TSPAN1, ANKS4B, ALAS1, SF3A3, NFKBIZ, POMT1, SAP30BP, FAM3B,
FGFR2, CMTM2, MRFAP1, DGCR6L, RAPGEF2, CNBP, GBA1, RPL14, CIB1, DNAJC1, SELENOH, DCN, FAM219B, FLT3, FAM9B, PIF1, TARDBP, TMEM80, POU2F1, POLR2L, TAGLN2, CEP41, UQCR10, DBNDD2, FGF5,
MGAT5B, MUC15, TNFSF4, MGMT, IARS1, NFYC, NME2, MTG2, SLC25A28, TMEM106B, ZNF280D, KRT37, SAMHD1, DDX23, TSC22D3, TIMM17B, CNN2, VASH2, XRN2, BUD23, HNRNPLL, GPR150, SH2D5, TMPRSS11B, TNFRSF1A,
KREMEN1, ADAMTS14, TMEM35B, ATP1A4, HLA-C, COXFA4, SRRM4, OTP, DISP3, BPNT2, STK25, BARHL1, SPDYC, KCTD14, SPDEF, KEL, WDR74, SLAIN2, SGCE, EMX1, NDUFAF8, GSPT1, SCN1A, SMIM15, INPP5J,
U2SURP, COG3, NINJ1, HSPA1A, ACO2, ALLC, GOLGA8A, SLC25A29, MXD4, ZKSCAN1, RRH, RPS7, USP21, NSFL1C, POLL, CLCNKB, GFPT1, GOLGA7B, UNC13B, GOLGA2, ZNF214, GARIN6, ADIG, AGAP3, CPSF4,
SAXO5, VPS52, FMNL2, SLC2A7, GNL2, ARFGAP2, CYREN, GTF3C5, MLLT6, SMN2, CCDC85C, APOE, GBP1, CCNB1IP1, EMC4, ITGA11, ARRDC3, MAGEF1, TMEM167B, CTNNA3, CYB561A3, CDIPT, ANKRD11, FOXD3, RPL37,
TSR3, ATP5PD, NR1D1, RLN3, DEDD, ANKRD30A, PPP1R12A, PMM2, COL13A1, NELL1, SPCS2, ANO1, ZNF664, RPL12, PARP9, AK3, PRMT8, RSRP1, ECI1, TENT5C, RPS13, OCIAD2, MSMB, KIAA1217, PRB4,
RPS23, TMEM184A, MUC7, GMPPA, NAALAD2, APOD, PHAX, MT2A, SLC35H1, USP36, PIH1D2, TMEM200A, COPS4, S100A14, NUP98, OSTC, TPM4, DPPA2, MYADM, CELA3A, CINP, ARGLU1, DCTN1, QTRT1, SHISA6,
TFG, BCCIP, TMEM50A, LRFN2, IGSF8, APOBEC3A_B, ACSM5, CCDC124, NDST2, FBXO32, PDHX, VAPB, RPL22, BHLHA15, CHIA, RPS8, SLC17A5, SSR3, RAB19, GOT1L1, TMEM14C, SPINT2, STT3B, PCCB, KRT83,
FN3KRP, RMND5B, GHDC, MAGT1, PSME4, ENOX1, UQCRFS1, UBE2J2, ECHS1, GPS2, UCK1, RNASEH2C, TPRG1L, CPA5, COX7A2L, GPR137, SELENOF, PQBP1, ENAM, SLCO1A2, GAMT, COX5A, TMEM9, CNBD2, CDK2AP2,
IGFBP7, MOV10, CEACAM1, SF3B1, BPNT1, EIF3J, SMUG1, FAM133A, FJX1, KANK1, MTA2, TBCD, HIP1R, CDC25C, TIMM10, IFT20, SEM1, SPNS2, CLPSL2, ETNPPL, PODXL, GPR78, SIVA1, RASSF7, LRRC43,
ZNF280A, VEGFB, BARX2, ODAM, CUX2, GPX2, C1GALT1C1, PNLIP, MX1, PHYKPL, OXLD1, ATP1B1, RPS4X, BEND4, SRSF2, ESRP2, KCNG1, DNA2, RNF121, ROMO1, ATP6V0A4, IRAK3, NUDT5, METTL23, QDPR,
TEX264, PURG, PRR27, SLC31A2, ABHD12, H3C13, CD36, SDHAF2, TMEM59, SCAND3, TOM1, ANP32B, BTBD2, PCYT1B, EME1, GNA11, PIGS, ATP5ME, PIM3, PDZD8, EYA2, OXER1, ZNF66, EIF3CL, DEFA1,
UNC119, PHACTR3, ASDURF, REP15, RPS3, RALGAPA2, ALG9, BPIFB2, CPNE1, NUMA1, RHBDF1, HOOK1, SEC11C, ACY1, ZNF358, ELAC2, FBXO3, ATP5PO, C4BPB, SLC25A12, PRRC1, CAMK2N2, CRIM1, DYNLL2, SLC20A2,
CXCR4, NEK9, GPR135, ARHGEF3, RPL7L1, HBB, ZDHHC4, EEF1D, TOMM20, KANK2, NDUFA3, ALDH6A1, GUCD1, FAM162A, TUSC3, PRR33, RPL10L, RPL19, PNLIPRP3, PPFIBP2, GPR3, PIP5K1B, ANG, IL36R, PRR36,
SRP9, SSNA1, INPP5K, PRH2, SLC44A2, CLCC1, GABRB1, GLYR1, ATP5PF, INO80E, TM9SF1, ZC3H7B, ZNF692, ARL8A, RASGRF2, PTPRD, EEF2, NLRP13, ERGIC2, EFCAB10, CD40, EIF1, XYLT1, OSR1, PDCD1LG2,
TRIR, UQCRB, WASHC3, COMMD6, VSIR, SP100, RTP5, LMAN2, ARAF, CLPS, LIN28A, COMMD10, PRDM5, PLK2, TMA7, TIGD3, DCAKD, KMT5A, WLS, OSTF1, SCN2B, ADGRE5, TC2N, GPR137C, MED24,
PPP1R15B, PNPLA2, LRTM1, HDGF, COX6C, EMC9, FGFR1OP2, OAT, HLA-DRA, ZBTB38, CPSF1, ZFHX4, GATA4, KHNYN, NDUFB4, CLPTM1, NNT, PERP, NDUFAF4, VSIG10L, RELA, SENP6, ISOC2, ABR, CXCL17,
SGTB, CDH23, PTPRR, ASB5, NONO, LDAF1, POP7, SFTPA2, ARV1, NR5A2, SLC14A2, LRRC74A, TMEM129, LPIN3, ZBED11, MTERF4, DNER, RFPL4AL1, FGFBP2, RNPC3, DPT, TBL2, DHRS2, RPS16, PIK3AP1,
ABCC6, SNX19, SLC71A1, KDM1A, LPO, ANO10, RPS18, NGDN, ZFAND5, POFUT2, CST2, CPSF6, USP8, HARS1, SOAT1, SDR42E2, FBXO25, LKAAEAR1, MRPL55, TMEM26, NUCB2, RPL27A, BFAR, PLEKHD1, A2M,
METTL25B, MYOG, ANAPC16, FBXO44, EHMT1, FAM78B, ARF6, EIF5B, RPSA, TBC1D28, HNRNPH2, GDPD5, RAB5IF, H3-4, POLE4, PLXNB3, SLC25A27, TINAGL1, ANKRD33B, LRRC73, ANKRD34C, CORO1A, HMX2, DNAJC19, AQP11,
XK, RASAL1, SLC2A4RG, ZNHIT3, NOSTRIN, TWF1, RPS27L, SEPTIN6, SYT6, PRPS2, ERH, PCBP4, ATP5MC1, MTFR1L, RIC3, GHITM, DNMT3L, MCRIP2, MPPE1, TMEM167A, B3GALT2, NUB1, TMEM256, SSMEM1, EIF2B4,
HMGB1, ILF2, TOMM6, POLD4, TMEM69, TENT5B, EZH1, HERC6, CABP1, LARGE2, UBXN1, GPAA1, SET, TOMM7, COMT, C3, LENEP, CRLS1, CYP39A1, HLF, CD59, SMG7, DNAJB12, RPS25, G6PC3,
IFITM3, CMAS, SNAP47, SEC62, SREBF1, PPIL2, TMT1A, CABP5, CST3, GLIS1, RUVBL2, THSD7B, WNT7B, NEDD4L, UBL5, CHRFAM7A, CDC42EP5, MRPL35, LAMP5, NPM1, AIM2, SYT9, SRSF1, SEPTIN8, ESRRG,
ATN1, NDUFA6, GMPPB, CAMTA2, RORC, TRAPPC6A, PTCH2, CLEC4C, PAPOLB, E2F4, MRPS27, TEDC2, CEPT1, TMEM74, KRT38, CNOT12, APBB3, ZC3H14, FBLN2, MTPN, GASK1B, ZBTB37, SLC6A17, NDUFA8, DHX15,
HAL, FAM13A, EML3, APH1A, MAGEA11, KRT86, FHL5, MRPS21, TBC1D15, ATP5F1A, RAB21, ERP29, ETV1, SPATA9, RTF2, CCKAR, MTURN, CACNG5, ZNF614, SCMH1, ZNF90, ZNF81, EIF2S3B, BTG1, VPS54,
TMEM126A, MYO1D, LSM4, RPL38, MRPL58, ADGRL2, OR51Q1, NADSYN1, BPIFA2, UBR5, ORMDL1, CYBA, ATL2, SCGB3A1, LMX1B, MMP24, SEMA3E, PSME3, RPS11, SLC35A4, NR4A1, CDC25A, C1S, SCTR, PEX19,
SMTNL1, NIT2, ALPK3, NMNAT2, SMR3B, CD1B, NECAP2, PPIF, CAPN1, CLIC3, RMP64, RAB24, CNOT11, SARAF, G3BP1, CTRB1, HOXA4, POLD2, TOP2B, PKD1, URI1, NLRP5, ATP6V0B, SLC25A3, TRMT2A,
KCNJ2, OR51T1, HESX1, LRAT, RPL7A, IDS, PRSS22, SLC35F4, NELFA, SPZ1, LGALS1, FES, DYNLL1, MYL6B, NADK, TPT1, NLRP7, PCOLCE, PIM2, KCNA10, BSPH1, GSE1, IMPA2, USF2, GPS1,
CST1, SLC22A24, AP2S1, CST4, NAGLU, FBLIM1, CHMP2A, ITGB1BP1, PRSS16, PLAAT4, ASB10, SNX9, ISLR, TRAP1, ACTL6A, HLA-DRB3, SUGP1, LOC102724560, TBC1D1, PSMB11, TJP3, SLFN13, HCRT, AP1M2, RRAS,
SMCO4, NDUFS1, AKAP1, SAMD15, OR1Q1, DERA, CGNL1, KLHDC8A, SYNGR2, CSE1L, LAMTOR4, AMY1A, SIL1, USP39, THRAP3, SLC35A3, GPR139, DPAGT1, H1-2, NKPD1, DEAF1, THAP7, ROGDI, ZFYVE21, CCDC91,
SPOUT1, KIAA1191, RPL36, SLC25A39, ALKBH3, HLA-DMA, DISC1, SLC39A5, EVC2, CCM2L, CSNK2B, ANP32A, LRRC41, CES5A, FARSA, CXCL16, OR4C3, CLN3, RNF185, FGF3, AGBL2, MACROD1, RPF1, SLC39A9, EPGN,
TDRD10, CRACR2A, BCKDHA, NDUFC1, LAMP3, FBXO2, COX16, FBXW10B, HACL2, CDT1, COA1, HOPX, DEFB1, TMEM233, ARF4, UBAC2, TP53I13, AFMID, CASTOR2, BCL7B, IRS4, GTF3A, ALAS2, EDC4, CACNG1,
PLA2G5, AMY2B, FBRSL1, ARIH2, ATP5MJ, KRTAP23-1, EDN3, ZER1, ERLN, COX7A1, FYTTD1, ANKH, GRAMD1A, ITPKB, CCNH, MAP7D2, IRF6, MELK, COPS7B, D2HGDH, PWP1, CST5, HEATR9, TRPM6, RFXANK,
F3, WDR83OS, FAM186A, PCDH8, SNX4, DRC11, ASIC2, RBL2, MB, STRBP, BABAM1, EDA, PIGF, GOLT1B, TMIGD1, PIAS3, PLIN5, NAP1L1, OARD1, BET1L, NUMB, DEPDC1B, TBL3, NBEAL2, ZG16B,
HNF4G, HMG20B, RNASE8, NLRC5, TMEM135, SIN3B, FAM174B, RAB3D, H3-3B, PNKP, ZSWIM7, SRP14, COX7A2, ETFRF1, DNAJC11, RNASEH2B, CLU, COX5B, VIPR1, SSR4, EPHA2, GJB5, CIRSR, SNRNP35, IL2RG,
GABARAP, BUB1B, SS18L2, IL18R1, USP11, KCNJ6, CD37, HID1, ESPL1, CANX, SNRNP25, DTNB, CORO1C, ZXDA, TDP2, ACSBG1, DIRAS2, NELFB, LRRC8C, EBPL, RAD51B, RNF14, ZSCAN20, VPS37B, PCARE,
JMJD8, DYM, IL10RB, RPL6, ZNF573, APCDD1L, RNF126, CNOT8, H3C7, ZNF569, TSC22D1, CD9, STRN4, POLR2E, DRICH1, AGR2, UBTF, MRPL19, BIRC7, SDF2L1, LGI1, PEX5, PIEZO1, SMARCA4, FBXO11,
CLEC3B, OGFRL1, ENPP4, SLC31A1, BLOC1S2, HNRNPA2B1, RAD23A, CALHM3, UNC93A, SF3B4, PLEKHB1, SPARCL1, GNB2, TMEM101, COQ8A, ADAM29, SLC35B2, ZNF474, TPM3, CUL4A, SLC9A1, PABPC1, RBM34, DYNC2I2, COL6A2,
SLC5A10, CIP2A, CBY1, ADAM15, SEPHS1, NDUFS5, CTRB2, RPL29, FZD7, RPL26, GALE, MRPL34, PREB, SYT5, VASP, S100A10, NELFCD, SIX1, ANO6, PIGQ, CRELD1, HEMK1, MSI2, IFITM2, TMEM33,
DNAJC21, SLC4A9, FMO5, TMED10, TRA2A, TAF1C, PRB2, IFT27, ARF5, CD300LG, CRK, TMSB4X, SLC13A2, ZNF470, GAS6, SFRP2, ATP5MK, PTGDS, BOD1, RHPN2, KIF14, ATP5MC3, KLHL31, LRRN4, SPIDR,
FUT6, TCP11X2, AQP3, CENPE, CENPI, LHX1, MYLIP, TMEM54, CLDND1, ZNF530, ZNF80, CDK5RAP1, MTIF3, KARS1, TSPAN4, COX20, TBPL2, NT5DC1, SMG5, RPL37A, ATRAID, NDUFS7, API5, DEGS1, LTF,
LOC102723553, RPL35, TMSB10, NRIP3, KLF3, PHYHD1, SRSF5, LINGO4, ZFAND1, HTR1D, CACNA1E, FFAR4, HNRNPK, EPB41L2, ANKRD34B, RSAD2, FAM168B, BHLHE23, METRNL, KDELR3, MRPL10, CPA1, SLC16A6, EXOC3, TKFC,
SMARCD2, GGN, GOLPH3, RBCK1, CRISP3, PER1, TMEM132A, CNTF, DAB2IP, GTF2B, C1QTNF2, ZNF827, U2AF1L4, LPL, IFI6, CBX1, USH1G, KDM3B, TOMM22, USP19, TESK1, UCN3, SLC60A1, P4HB, OXR1,
TACR1, UCP3, DNAAF1, KRT5, PEBP4, CA6, MYRF, FRMD6, SPAG6, RIMS2, MYF5, ABCD4, EPB41L1, LIFR, PROM2, ESR2, DSTN, PSME2, NCAPH2, GTF2F1, BLTP1, ALYREF, LUC7L, MAPK4, DIAPH3,
RCOR3, CNN1, CIRBP, MYBBP1A, HIBADH, TRIP10, PNMA8B, MCF2, CIMAP1B, GLI2, ATF7, ZNF24, RPS29, ERI3, LYPLA2, RCC2, ZMIZ1, NAXE, MGST3, EIF2D, ZMYND10, MGP, MYH11, HSF1, ULK3,
CHTOP, MRPS22, KDM6A, IL9R, NAA38, PRR11, PTN, ALG8, NDUFA12, TMEM266, MANBAL, ARL4A, DUOXA2, SORT1, ANKRD20A1, S100A8, KCNE1, MTUS2, NHERF2, PCID2, SLC15A2, SURF4, TCEAL8, FIP1L1, BSCL2,
B3GALNT1, SBF1, KIF23, PPEF1, MSMP, EXT2, PCYOX1, AP1G1, FAAP24, MUC5B, RPS19, RTP2, PCGF5, CCR9, UTP11, CALM2, MSI1, EIF2B5, PCDHB12, HTN3, AGFG2, SLC35B1, NHS, COX6B1, BET1,
LRP5, RHOBTB3, PSMD11, TNS2, MAT2B, EPB41, MYL6, MXRA7, EN1, WDR27, ZSWIM8, FOXS1, FAM204A, VIM, SCGB2A1, CAV1, TFF3, MRPL43, LMAN1, IFT43, ORMDL2, RGMB, ALDH7A1, PTBP1, ZRANB3,
CCL28, STATH, MICOS10, GORASP1, INSC, PPEF2, SPATS2L, CPB1, YIPF5, PODNL1, CCDC198, ELL2, CCDC12, ITIH3, COMMD4, KIAA2012, SCYL1, EIF4A2, SLC27A1, PDLIM7, MFAP4, UBP1, SGO1, SSBP2, PRPF31,
ADGRG4, LTBP4, RTN4, NXPE4, GPR173, TCEA3, ALG14, BDKRB1, NREP, COMMD7, MTCH1, MT1X, UBQLN4, ZNF233, ARHGEF7, AFAP1L1, FAM111B, DGLUCY, PLPP5, SNURF, UMAD1, CDK9, ALAD, NUP210L, MARCHF10,
SRGN, RPS15, ALDH2, S100A5, TMEM212, RPRD1A, CTDSPL, CRACR2B, RNF207, DMBX1, DIAPH1, RHOG, XAB2, NR1H2, UQCC2, AGRP, BCAM, HLA-E, KRIT1, ANXA2, RBL1, FSTL4, RFPL4A, SEC11A, SLC35A1,
EPS8L2, HTN1, HSP90AA1, COMMD3, C1GALT1, CD81, DBN1, KLK1, RSU1, DMPK, PLCB1, NSMCE2, ASIC3, TM4SF5, KCNJ15, UBE2U, RAB43, ALG5, SLC6A14, BUB1, RAET1E, LAMB3, TMBIM4, CHD3, YKT6,
SC5D, RPL23A, SCARB2, AFF3, ENG, HLA-DQA2, KIAA2013, ANXA9, RPL31, METTL21C, CYTH1, DNAI4, RPL27, BORA, CCDC17, TBC1D13, AQP5, MAZ, PGAP3, GLTP, CRH, IL1RAPL1, MAD2L1BP, CALML5, PXT1,
SYT17, ORMDL3, KRTCAP2, IRF1, NPY4R2, UBASH3B, CD34, MED11, ENAH, SEC22C, RPL22L1, AMY2A, TMEM179B, DHCR24, LETMD1, SAA2, RING1, CCNG1, NFIX, MED4, TPCN1, COPG2, TAF5, ANKLE2, SYTL1,
SEC61B, TMED2, IAH1, WNT5A, TMED4, TBC1D17, SH2B1, GGNBP2, ELP2, CABLES1, CREG1, TRAF3IP2, INO80B, CHRM1, DBI, CADPS, MATK, HDDC3, MANSC1, PRDM8
